Disease: cerebellar ataxia, impaired intellectual development, and dysequilibrium syndrome 4
Species: Xenopus tropicalis
Database: Alliance of Genome Resources disease annotations
Description: A cerebellar ataxia, impaired intellectual development, and dysequilibrium syndrome that has material basis in homozygous or compound heterozygous mutation in the ATP8A2 gene on chromosome 13q12.13.
Identifier: DOID:0070559
Synonyms: ATP8A2-RELATED CONDITION; CAMRQ4; CAMRQ syndrome 4; cerebellar ataxia and mental retardation with or without quadrupedal locomotion 4; CEREBELLAR ATAXIA, INTELLECTUAL DISABILITY, AND DYSEQUILIBRIUM SYNDROME 4; cerebellar ataxia, mental retardation, and disequilibrium syndrome 4
Parent terms: is a cerebellar ataxia, impaired intellectual development, and dysequilibrium syndrome
Evidence codes: IEA electronic annotation

Associated genes (1):
- atp8a2 (ATPase, aminophospholipid transporter, class I, type 8A, member 2): implicated via orthology, IEA based on ATP8A2 (Hsa)
